USF2 (upstream transcription factor 2, c-fos interacting)
Homo sapiens, ChEA3 tissue library, brain

Content: genes co-expressed with the factor in samples of this tissue

Co-expressed genes (300):
FKBP8, TLE5, GRK2, MTSS2, BRSK1, GDI1, KIFC2, MINK1, KLC2, ATN1, AGAP3, SLC22A17, PDZD4, EEF1A2, PIP5K1C, DNAJB2, MAPK8IP1, GRINA, DLG4, MAPK8IP3, MAP3K10, ABHD8, BTBD2, GIT1, SEPTIN5,
TNK2, HCN2, ITPK1, SCAF1, ZNF358, AJM1, ASPNAT, CADM4, CLIP2, LMTK3, NRXN2, PPP1R9B, LRRC4B, PPP2R5B, SLC25A23, DGKZ, WBP2, CLSTN1, RP5-1187M17.10, ABTB1, SCAMP5, MAPRE3, ACAP3, PLEKHM2, GNAO1,
CAMTA2, SIRPA, GPR162, DMTN, THRA, SH3GLB2, IGSF8, TMEM59L, IQSEC3, FAIM2, SBF1, ADGRL1, PSD, SYN1, CLIP3, MAPK8IP2, PHYHIP, RUNDC3A, PRKAR1B, TMEM151B, TOM1L2, KNDC1, JPH3, SLC8A2, ADGRB2,
JPH4, CBX7, CEP170B, FBXL16, ITM2C, ARHGEF25, NFIX, GSK3A, ARHGAP23, TNFSF12, STMN3, SCRT1, APBB1, SNRNP70, PRRT1, CLSTN3, PPP1R12C, NSMF, SNCB, PALM, APLP1, RHOB, CACNG7, FAM131B, EVI5L,
PRRT2, IQSEC2, SPOCK2, KCNC3, CIC, DIRAS1, ADORA1, ATP1A1, DAB2IP, YPEL3, KCNAB2, PACSIN1, CRTC1, UNC5A, GOLGA7B, ATP1A3, NDRG2, STX1B, ANAPC2, NAPA, TUBB4A, FXYD1, CNTNAP1, KLHDC3, LGI3,
ZER1, SYNGR1, PANX2, PPFIA3, LYNX1, CPLX1, KIF1A, KCNJ9, NYAP1, AC255361.1, NCDN, ADAM11, CA11, SLC17A7, CPLX2, MGLL, CAMK2B, DPP7, DNM1, TESK1, RGS11, MLLT6, SCN1B, RAB3A, FBXO41,
PNPLA6, BEGAIN, SNPH, GABBR1, PTGDS, GABRD, MEF2D, ABCA2, HID1, ATP6V1G2, CLPTM1, TMEM240, GNB1, TPPP, PTPA, NCS1, GAS2L1, IQSEC1, RUSC2, SV2A, ARHGEF4, CEND1, NPDC1, CTIF, ST6GALNAC6,
HR, NISCH, TOLLIP, BIN1, SHISA4, IRF2BP1, NR1D1, ZC3H7B, B3GAT1, CASKIN1, ABCA3, ZBTB4, DVL1, MT-ND1, SRCIN1, GGT7, STXBP1, PRKCG, MT-ND3, ARF3, SUN2, CTSF, ZBTB47, GNAS, SLC6A7,
HDAC5, DNAJC5, FOXO4, CDH22, ALDOC, TMCC2, NRGN, ASPHD1, RUSF1, PRKACA, SLC12A5, NDRG4, PKD1, BSG, MAPK3, NEURL1, TEF, NDRG1, FAM107A, PSD2, SLC6A17, MLF2, SPRYD3, NBL1, MCF2L,
MTCH1, ROGDI, PRKCZ, GRIN2C, CAMKK2, CDK18, B4GAT1, RHBDL1, LMTK1, RAP1GAP, MAP4, PEA15, ATP6V0E2, ENO2, PDIA2, MT-ND2, GRIK5, SLC6A1, GNG7, SYT7, TNS2, HRH3, CD81, SPTBN2, TNXB,
ATXN7L3, PTK2B, MAFK, FBXO44, ZMIZ2, SYP, ATP1B2, ADAP1, UBALD1, AP2A1, CALM3, RPH3A, PRRC2A, OGDHL, RBFOX3, PRR36, GRIN1, REEP2, SHANK1, AIFM3, ITM2B, TMEM259, MGAT3, CD99L2, COBL,
PLCH2, MEGF8, TTBK1, ATP6AP1, SAMD14, NHERF2, TNPO2, PSAP, ATP13A2, GPRC5B, NLGN2, SEZ6L2, PPP1R1B, BCL2L2, ITPKB, ABR, PLEKHB1, NPTXR, MT-ND4L, PCSK1N, KCNQ2, RNF208, DCTN1, DUSP8, CRY2
